# RP11-1024P17.1

Organism: Homo sapiens
Source: miEAA, NPInter mature

microRNAs (1):
- hsa-miR-106a-3p
